Set: Citrullinemia type I
Species: Homo sapiens
Database: Enrichr library Rare Diseases AutoRIF Gene Lists
Set type: genes associated with a disease
Resource: https://amp.pharm.mssm.edu/geneshot/

Genes (75):
AFP, AIDA, ALB, ASL, ASS1, ATM, BAX, BCL2, BCR, BRAF, C2, C3, C5, CA2, CAD, CASP3, CD36, CDK2, CGA, CIT, CNTNAP1, COIL, CPD, CPS1, CPT2,
CRP, DBT, DEPTOR, DLD, ENDOU, FAH, FANCD2, FAP, FGG, GAN, GK, GPD2, GPT, HLCS, HRC, LIF, MADD, MCC, MGA, MTHFR, MTOR, NAGS, NMS, NODAL, NOTO,
OTC, PGD, PIP, POLL, POMC, PRMT7, PROKR2, PTS, RELA, SLC25A1, SLC25A12, SLC25A13, SLC25A15, SLC25A2, SLC25A29, SLC25A3, SLC7A13, SLC7A2, SLC7A7, SPINK1, TG, TYR, VIP, XIAP, ZIC1
